Gene list: Thymus-medullary Thymic Epithelial Cell
Species: Homo sapiens
Database: Enrichr library Tabula Sapiens
Set type: marker genes of a cell type
Resource: https://tabula-sapiens-portal.ds.czbiohub.org/

Genes (100):
- ACTG1 (actin gamma 1)
- B2M (beta-2-microglobulin)
- C3 (complement C3)
- CST3 (cystatin C)
- EEF1A1 (eukaryotic translation elongation factor 1 alpha 1)
- EEF2 (eukaryotic translation elongation factor 2)
- EIF1 (eukaryotic translation initiation factor 1)
- FAU (FAU ubiquitin like and ribosomal protein S30 fusion)
- FOS (Fos proto-oncogene, AP-1 transcription factor subunit)
- FTH1 (ferritin heavy chain 1)
- FTL (ferritin light chain)
- GAPDH (glyceraldehyde-3-phosphate dehydrogenase)
- IFITM3 (interferon induced transmembrane protein 3)
- ITLN1 (intelectin 1)
- JUN (Jun proto-oncogene, AP-1 transcription factor subunit)
- KRT18 (keratin 18)
- KRT19 (keratin 19)
- KRT8 (keratin 8)
- MT-ATP6 (mitochondrially encoded ATP synthase 6)
- MT-CO1 (mitochondrially encoded cytochrome c oxidase I)
- MT-CO2 (mitochondrially encoded cytochrome c oxidase II)
- MT-CO3 (mitochondrially encoded cytochrome c oxidase III)
- MT-CYB (mitochondrially encoded cytochrome b)
- MT-ND1 (mitochondrially encoded NADH dehydrogenase 1)
- MT-ND3 (mitochondrially encoded NADH dehydrogenase 3)
- MT-ND4 (mitochondrially encoded NADH dehydrogenase 4)
- MT2A (metallothionein 2A)
- NACA (nascent polypeptide associated complex subunit alpha)
- PTMA (prothymosin alpha)
- RACK1 (receptor for activated C kinase 1)
- RARRES1 (retinoic acid receptor responder 1)
- RPL10A (ribosomal protein L10a)
- RPL11 (ribosomal protein L11)
- RPL12 (ribosomal protein L12)
- RPL13A (ribosomal protein L13a)
- RPL14 (ribosomal protein L14)
- RPL15 (ribosomal protein L15)
- RPL18 (ribosomal protein L18)
- RPL18A (ribosomal protein L18a)
- RPL19 (ribosomal protein L19)
- RPL21 (ribosomal protein L21)
- RPL23A (ribosomal protein L23a)
- RPL26 (ribosomal protein L26)
- RPL28 (ribosomal protein L28)
- RPL29 (ribosomal protein L29)
- RPL3 (ribosomal protein L3)
- RPL30 (ribosomal protein L30)
- RPL32 (ribosomal protein L32)
- RPL34 (ribosomal protein L34)
- RPL35 (ribosomal protein L35)
- RPL35A (ribosomal protein L35a)
- RPL36 (ribosomal protein L36)
- RPL37 (ribosomal protein L37)
- RPL37A (ribosomal protein L37a)
- RPL39 (ribosomal protein L39)
- RPL41 (ribosomal protein L41)
- RPL5 (ribosomal protein L5)
- RPL6 (ribosomal protein L6)
- RPL7 (ribosomal protein L7)
- RPL7A (ribosomal protein L7a)
- RPL8 (ribosomal protein L8)
- RPL9 (ribosomal protein L9)
- RPLP0 (ribosomal protein lateral stalk subunit P0)
- RPLP1 (ribosomal protein lateral stalk subunit P1)
- RPLP2 (ribosomal protein lateral stalk subunit P2)
- RPS11 (ribosomal protein S11)
- RPS13 (ribosomal protein S13)
- RPS14 (ribosomal protein S14)
- RPS15 (ribosomal protein S15)
- RPS15A (ribosomal protein S15a)
- RPS16 (ribosomal protein S16)
- RPS18 (ribosomal protein S18)
- RPS19 (ribosomal protein S19)
- RPS2 (ribosomal protein S2)
- RPS20 (ribosomal protein S20)
- RPS21 (ribosomal protein S21)
- RPS23 (ribosomal protein S23)
- RPS24 (ribosomal protein S24)
- RPS25 (ribosomal protein S25)
- RPS27 (ribosomal protein S27)
- RPS27A (ribosomal protein S27a)
- RPS28 (ribosomal protein S28)
- RPS29 (ribosomal protein S29)
- RPS3 (ribosomal protein S3)
- RPS3A (ribosomal protein S3A)
- RPS4X (ribosomal protein S4 X-linked)
- RPS5 (ribosomal protein S5)
- RPS6 (ribosomal protein S6)
- RPS7 (ribosomal protein S7)
- RPS8 (ribosomal protein S8)
- RPS9 (ribosomal protein S9)
- RPSA (ribosomal protein SA)
- S100A10 (S100 calcium binding protein A10)
- S100A6 (S100 calcium binding protein A6)
- SERPING1 (serpin family G member 1)
- SLPI (secretory leukocyte peptidase inhibitor)
- TIMP1 (TIMP metallopeptidase inhibitor 1)
- TMSB10 (thymosin beta 10)
- TMSB4X (thymosin beta 4 X-linked)
- TPT1 (tumor protein, translationally-controlled 1)
